GO term: hypoxanthine phosphoribosyltransferase activity
Species: Saccharomyces cerevisiae S288C
Database: Gene Ontology annotations
Description: Catalysis of the reaction: IMP + diphosphate = hypoxanthine + 5-phospho-alpha-D-ribose 1-diphosphate.
Identifier: GO:0004422
Parent terms: is a purine phosphoribosyltransferase activity
Aspect: molecular function
Evidence codes: IBA biological aspect of ancestor; IDA direct assay; IEA electronic annotation; IGI genetic interaction; IMP mutant phenotype; RCA reviewed computational analysis

Genes annotated directly (2):
- HPT1 (hypoxanthine phosphoribosyltransferase): enables, IDA PMID:371963; IDA PMID:6170313; IDA PMID:7035445; IGI with ADE2 PMID:9335580; 5 more
- XPT1 (xanthine phosphoribosyltransferase): enables, IGI with HPT1 PMID:10217799; IGI with ADE2 PMID:10217799; IBA; IEA
